Gene list: MP_DECREASED_EOSINOPHIL_CELL_NUMBER
Species: Mus musculus
Database: MSigDB 2026.2.Mm, Mammalian Phenotype Ontology
Description: fewer than normal eosinophil numbers
Exact source: MP:0005012

Members (71):
Cd300a, Zftraf1, Myb, Il5, Acvr2a, Ccl11, Nos2, Adss2, Ccr4, Cyth2, Tnip1, Mir142, Pebp1, Il1r1, Il25, D030056L22Rik, Bhlhe41, Il33, Marchf8, Ep300, Gata1, Gadd45a, Ltb4r1, Trib1, Cst7,
C3ar1, Itgb7, Cebpe, Tbk1, Abcc5, Clic5, Il1rl1, Il17rb, Riox2, Csf2rb, Has1, Wfdc2, Socs1, Galnt1, Il4, Fech, Il21r, Msn, Gigyf2, Dnal1, Il13, Morrbid, Arhgef5, Lbp, Gnai2,
Itgam, Cd34, Zfp595, Gnao1, Ccdc198, Csf3, Adamts16, Tmem150b, Fcer1a, C5ar2, Lrrk1, C1ql3, Chic1, Kiss1r, Fas, Mif, Ccr3, Ms4a4a, Wac, Atp5mg, Pla2g10
